Organism: Homo sapiens
Source: HGNC gene groups

Members (2):
- DUOXA2
- DUOXA1

Gene group: Dual oxidase maturation factor family (DUOXA)
The dual oxidase maturation factor genes (DUOXA1 and DUOXA2) are arranged head-to-head to and co-expressed with their respective dual oxidase genes (DUOX1 and DUOX2). The genomic rearrangement leading to linkage of ancient DUOX and DUOXA genes can be traced back before the divergence of echinoderms. Dual oxidase maturation factors allow ER-to-Golgi transition, maturation, and translocation to the plasma membrane of functional DUOXs. References: PMID:16651268, PMID:39126279.
Identifier: HGNC group 3538
